Organism: Homo sapiens
Source: ChEA3 tissue library, cervix
Content: genes co-expressed with the factor in samples of this tissue

Co-expressed genes (300):
ADRA1D ZNF214 CNN3 ZNF618 UBE2E3 PTPRA EIF4A2P1 GYPC NSMCE3 FAM168B ZDHHC7 PRXL2A SLC4A3 KCTD17 GPR176 LPAR1 AK3 ARMCX6 FAM171A1 TSPAN6 TP53I3 SGCB NR0B1 RAB6A TWSG1
MEIS3P2 RTN4 POLR2M SRPX SLC27A6 MMP14 CAVIN1 HS3ST3A1 PCDHGB5 TLE1 PNMA6A ITM2C GTF2IP4 C12orf75 IL17D WBP1L DKK3 KIF3C WNT16 PCDHGC3 UXS1 TCAF1 ACVR1C MID2 CFL2
EHD3 SEC23A DCP1B MORF4L1 MAGED1 GOLGA8CP UBXN4 TMX4 VAMP3 GAS2 SMIM43 SRPX2 STMN1 WNT5B FNDC4 YWHAH ZSCAN23 C19orf18 FSTL1 PNMA1 TWIST1 DKK1 CDK2AP1 REXO2 CD59
RND3 RFX8 PCDHGA7 NAPSA TPT1P4 MYO1D TPST1 SHISA4 TGFB2 ITGB1BP1 F2R ACTRT3 CCDC184 CYYR1 PTPN13 HMGB3 ZMYND11 MIMS2 EVC2 RAB23 GPRASP2 S1PR1 PCDHGB3 HOXD13 H2BW2
ZNF606 RP11-137N23.1 NR2F2 ITM2B NIPA2 FZD7 SFRP1 CLDN23 PCDHGB4 PCDHGA11 RNF11 PKIA ZNF491 TCEAL2 LCA5 CLIC4 NFYA PTTG1IP RBM24 SPART CORO2B PDGFC TRAM1L1 TPT1 ADH5
YWHAQ ZNF436 IRS1 FRMPD4 TMSB15A CALD1 SLC44A3 HFM1 PLPP4 ARMCX3 NBL1 PCDHA7 ANTXR2 CMPK1 BMPR2 LL0XNC01-116E7.1 MAGED4 SYT1 SPIN1 PCDHGB7 SNRPN LHFPL6 KCTD10 RAI14 SUCO
SERINC1 RAB9B CAPZB MAGED4B RET PCDHA3 LRRC66 DSTN TSPYL5 PCDHB6 MSANTD3-TMEFF1 ZMPSTE24 SNX9 APBB1 SNX18 TGFBR2 TPM4 SLC2A12 NIPAL2 WWTR1 PCDHB3 UBE2SP1 CNTNAP3P1 FOXD4 RPL29P19
PCDHGA4 DDOST CUL4B SEPTIN2 PGRMC1 ACOT1 SMARCE1 RNF144A PTPN21 CDH13 FAM162B MAP1A SEPTIN11 PJA1 EVA1B RP11-382A20.3 CPXM1 UQCRFS1P1 PRKG2 ATP6V1E1 LL0XNC01-240C2.1 CDH20 MAPK10 CCDC71L RASL11B
MDK TECTA ZNF354C RP11-798K23.5 WNT2 TMEM200B ZNF287 MAGEH1 NUDT11 TMEFF1 CCDC8 SMARCA1 CROT ANGPTL2 COL24A1 PCDHGB2 GOLGA5 RNF139 MAP6 PRRX1 PPP1R8 GSTA4 CTSO AMIGO2 PCDHA11
EMILIN1 LRCH2 VAT1L SPON2 MICU3 CMAS WT1 DCN COL1A2 SCCPDH GPX8 TBC1D3E MMP2 ATP5PBP5 EEF1A1P33 PDGFD PCDHGA3 MXRA8 MTCL3 MAP4K5 NTM RP11-529A4.7 HOXD12 GNA12 MMP16
TRIP12 COL14A1 ADAM33 FAM90A11 PDGFRA TMEM200A CLMP CALU PCDHA6 C1R CDK14 LRRC63 KCNK2 MSX2 MRFAP1 ZNF879 TMEM230 PURG B3GNT9 PSMD1 HEPH AIDA IL13RA2 BMERB1 EEA1
PDPN OXCT2P1 DEPP1 GPC6 PTGES3P1 CEMIP TAX1BP3 CBX1 TENM4 PWWP3B CYBRD1 DZIP1 ORMDL3 HSD17B14 RBP4 SNAP91 MORF4L2 PLPP1 PCDHGA2 PHF2 KCND2 FAP SETBP1 DCTD GSC

Transcription factor: SP5 (Sp5 transcription factor)
